positive regulation of distal tip cell migration (GO:1903356)
Caenorhabditis elegans, WormEnrichr library GO Biological Process AutoRIF Predicted zscore

Set type: genes predicted for the term from their co-expression with genes already linked to it

Genes (200):
ptr-14, inx-5, T27A10.6, tmem-24, mlt-8, H11E01.3, ptr-11, C05C8.7, K10D3.4, ets-4, dre-1, sym-1, T28D6.4, apa-2, deb-1, unc-53, frm-5.1, C14B9.2, hlb-1, clec-180, C05D10.4, phy-2, ptr-18, eef-1A.2, kin-2,
nhx-9, ace-2, dpy-20, T03D8.6, Y71G12B.25, pry-1, Y65B4BL.1, rml-5, zoo-1, Y57G11C.31, dapk-1, T19A5.3, sup-37, mua-3, C34F6.10, rig-6, F54D1.6, maph-1.1, ptp-1, F09B12.3, fln-2, subs-4, slo-1, let-4, dpy-8,
Y73E7A.8, F49E10.2, F44E2.4, idpp-1, bus-5, col-128, fkb-3, K02G10.5, Y64G10A.7, ptr-19, C14H10.3, pde-6, vab-19, adt-2, nep-2, gly-6, cdh-10, bus-8, F32B5.7, inx-13, F43B10.1, prmn-1, F23H12.5, unc-52, rml-4,
zmp-2, igcm-1, tsp-14, F30H5.3, gei-1, bam-2, dpy-2, tmc-2, cpna-1, gon-1, C34C12.6, par-1, haf-4, ptr-4, F13D11.4, meic-1, alp-1, C34F6.1, mlt-9, Y54F10AM.8, H03E18.1, mrp-1, F07A11.4, grd-1, uig-1,
gfrl-1, lin-17, peb-1, dpy-3, eff-1, egl-44, clc-8, ptc-3, klp-4, aagr-4, egl-13, wdr-62, lin-42, grh-1, blmp-1, noah-2, hum-4, dbd-8, let-653, fozi-1, T19B10.5, sups-1, egl-19, exc-7, mltn-13,
dec-7, let-805, eps-8, unc-82, ptr-1, F13D2.1, dys-1, shn-1, qua-1, zfh-2, cyp-42A1, acy-3, fkb-5, C01B10.11, ptr-15, sorb-1, hum-6, lipl-6, C09F9.2, atgp-1, dpy-7, fdgt-1, dpy-18, unc-49, cdh-12,
acn-1, gldi-9, F56D3.1, smp-2, cdh-1, T04B8.5, soc-2, pamn-1, ZC123.1, mxt-1, alh-3, pan-1, C33D9.3, hif-1, F53B3.6, bar-1, oac-46, nhl-1, F14B8.5, pat-2, H42K12.3, F21C10.7, noah-1, myrf-1, lrp-1,
Y43F4A.1, rgl-1, tax-6, mboa-1, unc-68, lgx-1, egl-15, R03H10.2, ZC190.4, unc-83, T23F2.2, dep-1, nhr-41, ifb-1, cdh-5, mlt-11, nrfl-1, jph-1, F10G8.8, dnbp-1, lron-9, itx-1, F45D3.2, K03B8.6, W05F2.4
